Organism: Homo sapiens
Source: DrugCentral

Targets (11):
- CACNA1A (calcium voltage-gated channel subunit alpha1 A): blocker; pKi 6.6; ion channel
- CACNA1C (calcium voltage-gated channel subunit alpha1 C): blocker; mechanism of action; ion channel
- CACNA1D (calcium voltage-gated channel subunit alpha1 D): blocker; mechanism of action; ion channel
- CACNA1H (calcium voltage-gated channel subunit alpha1 H): blocker; mechanism of action; pKi 5.149; ion channel
- HCN4 (hyperpolarization activated cyclic nucleotide gated potassium channel 4): pIC50 5.31; ion channel
- KCNH2 (potassium voltage-gated channel subfamily H member 2): pIC50 6.26; ion channel
- KCNQ4 (potassium voltage-gated channel subfamily Q member 4): blocker; pIC50 5; ion channel
- SCN1A (sodium voltage-gated channel alpha subunit 1): pIC50 6.08; ion channel
- SCN2A (sodium voltage-gated channel alpha subunit 2): pIC50 6.08; ion channel
- SCN3A (sodium voltage-gated channel alpha subunit 3): pIC50 6.08; ion channel
- SCN5A (sodium voltage-gated channel alpha subunit 5): ion channel

Compound: bepridil
